Gene set: Sandal Gap
Species: Homo sapiens
Database: Harmonizome dataset DisGeNET Gene-Phenotype Associations
Description: A widely spaced gap between the first toe (the great toe) and the second toe. (Human Phenotype Ontology, HP_0001852)
Link: https://www.disgenet.org/browser/0/1/0/C1840069
Set type: phenotype
Association: gene-phenotype associations curated from genetic association studies
Measurement: genetic association by data aggregation from genome-wide association and other genetic association studies

Genes (62):
- IFT52 (intraflagellar transport 52)
- TBX4 (T-box transcription factor 4)
- RBBP8 (RB binding protein 8, endonuclease)
- ATRIP (ATR interacting protein)
- NXN (nucleoredoxin)
- CEP152 (centrosomal protein 152)
- ATR (ATR checkpoint kinase)
- DCPS (decapping enzyme, scavenger)
- IGF1R (insulin like growth factor 1 receptor)
- TBX2 (T-box transcription factor 2)
- BCR (BCR activator of RhoGEF and GTPase)
- CRKL (CRK like proto-oncogene, adaptor protein)
- DHCR7 (7-dehydrocholesterol reductase)
- TRAIP (TRAF interacting protein)
- SALL4 (spalt like transcription factor 4)
- GMNN (geminin DNA replication inhibitor)
- LIG4 (DNA ligase 4)
- MBD5 (methyl-CpG binding domain protein 5)
- BMP2 (bone morphogenetic protein 2)
- PLK4 (polo like kinase 4)
- SMARCD2 (SWI/SNF related BAF chromatin remodeling complex subunit D2)
- FLNB (filamin B)
- DSP (desmoplakin)
- BPTF (bromodomain PHD finger transcription factor)
- FLNA (filamin A)
- PIEZO2 (piezo type mechanosensitive ion channel component 2)
- MECP2 (methyl-CpG binding protein 2)
- NBAS (NBAS subunit of NRZ tethering complex)
- TNNT3 (troponin T3, fast skeletal type)
- ALG12 (ALG12 alpha-1,6-mannosyltransferase)
- SMARCA2 (SWI/SNF related BAF chromatin remodeling complex subunit ATPase 2)
- CUL4B (cullin 4B)
- EFNB1 (ephrin B1)
- HERC2 (HECT and RLD domain containing E3 ubiquitin protein ligase 2)
- NSD1 (nuclear receptor binding SET domain protein 1)
- CANT1 (calcium activated nucleotidase 1)
- ADNP (activity dependent neuroprotector homeobox)
- PCNT (pericentrin)
- SMARCE1 (SWI/SNF related BAF chromatin remodeling complex subunit E1)
- TRIP12 (thyroid hormone receptor interactor 12)
- ROR2 (ROR family WNT receptor 2)
- SUZ12 (SUZ12 polycomb repressive complex 2 subunit)
- EED (embryonic ectoderm development)
- SIN3A (SIN3 transcription regulator family member A)
- PIK3CA (phosphatidylinositol-4,5-bisphosphate 3-kinase catalytic subunit alpha)
- SMOC1 (SPARC related modular calcium binding 1)
- MEIS2 (Meis homeobox 2)
- COL6A1 (collagen type VI alpha 1 chain)
- LTBP4 (latent transforming growth factor beta binding protein 4)
- ESCO2 (establishment of sister chromatid cohesion N-acetyltransferase 2)
- SLC26A2 (solute carrier family 26 member 2)
- NSUN2 (NOP2/Sun RNA methyltransferase 2)
- CENPE (centromere protein E)
- CILK1 (ciliogenesis associated kinase 1)
- LBR (lamin B receptor)
- EZH2 (enhancer of zeste 2 polycomb repressive complex 2 subunit)
- CPAP (centrosome assembly and centriole elongation protein)
- IFT57 (intraflagellar transport 57)
- ARID1B (AT-rich interaction domain 1B)
- VPS13B (vacuolar protein sorting 13 homolog B)
- FBXO11 (F-box protein 11)
- MAPK1 (mitogen-activated protein kinase 1)
